Organism: Homo sapiens
Source: ChEA3 tissue library, breast
Content: genes co-expressed with the factor in samples of this tissue

Co-expressed genes (300):
TRBV3-2 RP11-432I13.5 RP11-268I9.1 IGLVIV-65 EEF1A1P40 GOT2P1 CATSPER4 RP3-481A17.1 RP11-396C23.3 TRDV2 DDI1 MTCO1P3 PPIAP28 CTD-3193K9.1 RP11-1E1.2 RP11-114F3.2 TRAV10 MTND2P38 AC003973.1 OR6A2 HMGB1P9 RP5-1120P11.4 AC087499.4 MTCYBP7 FMO7P
CIMIP1 HSBP1P2 RP11-1281K21.1 RPL7AP28 HMGB3P11 GTF2A1L IGBP1P3 TERF1P5 TRBV25-1 NDUFB4P12 RP11-486O13.5 RP11-311B14.1 TRAV12-1 OR52E2 SLC35G3 RP11-113K21.3 IGLV2-5 IGKV2OR22-4 ASB12 RFPL4AP1 CCNB2P1 TAS2R20 RP11-438O11.1 TMA16P1 TRAV41
RP11-299L17.1 MSX2P1 RP11-474C8.3 LRRC63 RPSAP22 TRBV8-2 RP11-445N18.3 AC096664.2 ELOCP28 MRPS18AP1 RP11-168J5.2 HMGN1P18 AC008074.5 RP11-697N18.2 CTC-303L1.1 KRT8P5 RP5-891H21.5 CRYBB1 KRTAP29-1 AC019206.1 RP11-432M8.21 CASP5 C1GALT1P2 MTATP6P23 PARP4P3
HSFX2 KRT18P44 PPIAP14 GARIN3P1 TRBV18 RPL23AP50 RP11-561O4.1 ZDHHC20P1 RP11-485M7.1 MTND4LP10 OR8L1P RP11-378N18.1 RPL32P35 CTD-3088G3.4 RP1-197J16.2 RP11-432I13.6 RLN1 IQUB AC002069.6 RP4-799G3.1 TXNL1P1 CELA1 AF003529.2 PRUNE1P1 TRHR
RP11-10L12.2 NPM1P50 DDX18P1 SNAPC5P1 IGKV1D-12 TDRD6 MTND2P15 TRGV4 SCP2D1 CAB39P1 BCAS2P2 P2RY10BP IGLVIV-59 RP11-144O23.8 COMP OR13C5 AC136612.1 IFNA11P RPL6P9 ACTG1P16 GOLGA8O MTND6P4 RP3-477M7.5 TTC39DP CTD-2351A8.1
ECEL1P2 TBL1Y ATP8B5P PDZPH1P GLRXP3 HS3ST6 RPL17P1 H3C9P DNAH12 GAPDHP14 VN1R110P RP11-5P22.1 RPL37AP1 CILP MGARP RP11-10L12.1 FAM187B2P C22orf15 TAS2R10 SIRPD MORC1 HNRNPA3P1 PPP1R17 MAP3K7CL RP4-576H24.4
WFDC10B CA5AP1 RP11-183C12.1 SMIM24 RP1-22N22.1 RP11-578C11.2 LYPD2 RP11-147L13.7 TRAV29DV5 TSPAN2 GEMIN2P2 FRMD3 IGKV1D-32 S100Z DYNLL1P2 RP4-576H24.2 TP53TG3F ENPP7P10 LOC100421166 RP11-472F21.1 SFRP2 MTND6P8 RP11-3L10.2 PGBD4P1 OR10J7P
RP3-389A20.5 RSU1 AC073063.10 PRDX2P3 AE000660.4 DDX11L9 CFAP210 CLEC2L AC006116.27 COX5AP2 MTCO2P30 LAMP5 COL25A1 CCDC175 RFPL2 SMPD4P1 KATNBL1P1 MTND2P32 C2orf66 RP11-216N21.1 APOBEC3H TRAV4 TRBV5-5 CTD-3092A11.3 RP3-469D22.1
TRAV21 HMGB3P21 CD200R1 MTND2P33 GLYATL1P2 RP11-128B16.5 DDX11L10 UNC45B AC009961.2 RPL4P6 ANKRD55 ETV2 HMGB1P26 ARMC3 SPAG8 AC079325.6 RP11-330H6.5 CATSPERT RP11-142C4.4 MAGOHB SPANXN4 TP53TG3D RP11-228O6.2 AL078584.1 STMP1
DYNLT5 UNGP3 SINHCAFP1 HGD ERLN CH17-39B16.1 MUSTN1 HMGB1P28 CILP2 RP1-121G13.3 PPIAP25 RP11-368N21.1 PXT1 HNRNPA1P71 AC064853.3 EFCAB13 CTC-505O3.1 RP11-736G13.2 OR7E36P RP3-468K18.7 SFRP4 CTD-3092A11.1 KRTAP26-1 CA7 VPREB1
AVPR1A MYCT1 RAP1BP1 RP11-50E11.2 TNFSF4 TRAPPC3L MTRNR2L7 BTG1P1 ZNF542P SCGB1C2 SUCNR1 PNOC CTD-2647E9.1 RP11-55K22.2 NDUFA5 PRH1 WHAMMP2 AC007906.1 ADH5P4 RP11-421K23.1 RP11-468N14.11 WBP1LP2 TMEM70 PIP5K1B AC135999.2
RP1-228H13.2 PMCH ARL15 MEIS1 MTMR8 AC006116.22 TLR5 ACRBP AMN1 WHAMMP3 COL10A1 RP11-798K23.5 E2F4P1 LILRA1 TRAV36DV7 RP11-21C4.4 H4C10P RNF212B GAS2 LLNLR-285B5.1 PPBPP2 ATG4C BMP6 MTND2P4 GPR42

Transcription factor: PTF1A (pancreas associated transcription factor 1a)
